Transcription factor: THAP3 (THAP domain containing 3)
Species: Homo sapiens
Database: ChEA3 tissue library, lung
Content: genes co-expressed with the factor in samples of this tissue

Co-expressed genes (300):
RPL21P42, DYNLL1P7, RP11-367G18.2, CTC-425K20.1, CELP, RP11-648O15.1, RPL21P66, SPATS2, TCEAL3, RPS15AP11, CTD-2550O8.5, CLIC4P1, RP11-203F10.6, BTBD10P1, GNAI3, RWDD4P1, CTD-3214H19.12, RP11-23E10.4, FAM153CP, RCL1, SREK1IP1, C12orf43, USP48, ZNF350, NUFIP1P1,
AC004953.1, IPO7P2, PPEF1, RP11-737O24.3, GRIK4, ZNF219, PTGR2, IZUMO2, LYRM2, CTC-539A10.7, HVCN1, RP1-99E18.2, HACE1, ANKRD11, RPL21P126, EIF2AK2, FMC1, AC013399.3, IZUMO1, LRWD1, TIMM23B, DNAJC16, RGS22, ZNF616, MRPL47,
EIF1AX, RP11-804M7.1, TUBB2BP1, CFAP184, ACTR3, MMP24OS, FADS6, AC073065.3, RPL21P67, IRAK1BP1, SAMD10, ATF4P3, RP11-506B6.7, OLAH, ZNF684, NPM1P27, CTD-2090I13.3, TMCC1, RPL15P3, NDUFAF8, NACC2, ZDHHC24, FUBP3, RFX4, DAND5,
PDLIM4, CFHR1, PPP3CB, NPY6RP, TARM1, PAFAH1B3, LGALS1, TFB1M, COG7, RP11-492M23.2, ZNF567, ZNF490, C8orf76, IPO5P1, RNF157, CNOT4, RP11-390M11.1, MYH3, MTCO1P11, DPH1, SHCBP1L, MYL12A, GPR82, PI4KAP1, UBE2A,
P2RX3, KCNJ16, ARSK, SPA17, ELFN1, RPL21P131, PPA2, RPL21P119, PBX1, TUBB2A, SLC4A8, ATP5MF, SCIMP, C5AR2, SRA1, DHRS4, RP11-680E19.1, PIP5K1C, LIAS, RPL32P3, PGA3, MRPS31P5, PPP1R35, TUFM, IFT20,
HOGA1, TRMT10B, CNOT10, AC009302.2, USP9YP3, UFC1, LRRD1, GTF2IP7, CASQ1, CCDC152, HOXB5, SNX22, PRR16, TMEM191C, TASOR, LA16C-431H6.6, LBHD1, SCNM1, KLK2, RNF222, RNF141, ZNF461, SLC35B1, MTCO3P21, CTD-2301A4.3,
PDIA3P1, SMAD9, GAL3ST4, ZNF814, SDHC, LDHBP1, THOC5, USP28, ABCD1, HAP1, UEVLD, MTRF1, P2RY11, ASZ1, PIGH, GLB1L3, VHL, COPS7B, MYL10, INSYN1, NOP14, FHIT, MTND2P12, MICOS10, ZNF876P,
MRPS22, C19orf44, TMEM17, CMB9-22P13.1, CAPNS1, P2RX6, RP11-294O2.1, WDR89, C8orf44, DNASE2, PI4K2A, TAF6, SLC35G5, CAMK2N1, NPHS1, FBXO43, ACYP2, CAPN5, FTH1P4, ACBD7, RDH5, ZNF620, MRPS10, IK, ZNF526,
GAMT, ZDHHC14, ZEB1, CNBD2, AGBL1, CYP2B6, PABPC1P11, TSEN54, DZIP3, HOOK2, AC005281.1, CTC-454I21.3, UNGP1, ISG20L2, AIMP1, MRI1, G6PC3, ASPSCR1, KLHL26, AC013474.4, ZNF135, SLC68A1, ZNF563, CIMIP2A, RPAIN,
STING1, LIMS2, ZNF200, RBM20, UBBP4, SERPINB10, FAH, KCTD1, CFAP68, VDR, HSP90AB7P, DCTD, LRRC19, CTC-559E9.6, GEMIN6, TERF2, MYCBPAP, ZNF264, DNASE1L3, IDNK, EGFL8, TMEM106A, AP4M1, MASP1, C19orf47,
NMUR1, NAIF1, PDE7B, AL354828.1, PRORSD1P, TRIM56, RP11-34P1.1, CCDC144CP, SLC25A30, NDUFB2, MTND4P30, PTGFR, FBXO24, NEK1, TEN1, AMOTL2, CHRNE, RP13-130D24.1, MAP3K15, FBLN7, EXPH5, OTUD6A, APCDD1, SUN3, TBCEL,
DLGAP4, TMEM44, CRIPTO3, DYNLT2B, GIGYF2, DPH6, ZNF605, CCDC180, DNAJC5, FTLP10, EMC3-AS1, ACTG1P9, NICOL1, CASP6, EBPL, CCDC167, PAQR7, GUSBP5, RABIF, RP11-486A14.1, ZSCAN18, ZNF610, ZNF334, ZCRB1, CCDC198
